# PMC8247203-12894 2021 856 MOESM1 ESM.docx-1-Up-regulated Genes Good Prognosis HR 1 Quadratic Down Genes

Organism: Homo sapiens
Source: Enrichr library Rummagene signatures
Set type: gene sets mined from supplementary tables of open-access papers
Resource: https://rummagene.com/

Labelled up (14):
CXCL3, CCN2, CCNL1, SELE, ZFP36, CXCL2, VEGFA, SGK1, BTG2, JUN, ADAMTS1, FOSB, CXCL1, CEBPD

Study: PMC8247203
